# positive regulation of lymphotoxin A production (GO:0032761)

Organism: Homo sapiens
Source: miEAA, GO Annotations indirect mature

microRNAs (75):
hsa-miR-6516-5p, hsa-miR-455-3p, hsa-miR-106a-5p, hsa-miR-8056, hsa-miR-495-5p, hsa-miR-149-3p, hsa-miR-124-3p, hsa-miR-6513-5p, hsa-miR-6869-5p, hsa-miR-6785-5p, hsa-miR-1910-3p, hsa-miR-3913-5p, hsa-miR-6779-5p, hsa-miR-3689a-3p, hsa-miR-4743-5p, hsa-miR-130b-5p, hsa-miR-3132, hsa-miR-7110-3p, hsa-miR-6788-5p, hsa-miR-383-3p, hsa-miR-887-5p, hsa-miR-30c-2-3p, hsa-miR-6817-3p, hsa-miR-2681-5p, hsa-miR-6499-3p,
hsa-miR-4768-5p, hsa-miR-1306-5p, hsa-miR-1229-5p, hsa-miR-33a-5p, hsa-miR-3689b-3p, hsa-miR-21-5p, hsa-miR-4668-5p, hsa-miR-450a-1-3p, hsa-miR-6809-3p, hsa-miR-8081, hsa-miR-6861-5p, hsa-miR-6883-5p, hsa-miR-574-5p, hsa-miR-6823-3p, hsa-miR-376b-5p, hsa-miR-6873-3p, hsa-miR-3689c, hsa-miR-4753-3p, hsa-miR-4738-3p, hsa-miR-30b-3p, hsa-miR-1827, hsa-miR-496, hsa-miR-4728-5p, hsa-miR-4455, hsa-miR-4717-5p,
hsa-miR-100-5p, hsa-miR-197-5p, hsa-miR-3612, hsa-miR-298, hsa-miR-4752, hsa-miR-376c-5p, hsa-miR-375-3p, hsa-miR-3156-5p, hsa-miR-3686, hsa-miR-2114-3p, hsa-miR-6511a-5p, hsa-miR-650, hsa-miR-34a-5p, hsa-miR-6799-5p, hsa-miR-8055, hsa-miR-3122, hsa-miR-6833-3p, hsa-miR-6871-5p, hsa-miR-1273h-5p, hsa-miR-7114-5p, hsa-miR-340-5p, hsa-miR-7106-5p, hsa-miR-3691-5p, hsa-miR-6780a-5p, hsa-miR-30c-1-3p
